microRNA set: GO0007250 activation of nf kappab inducing kinase activity
Species: Mus musculus
Database: miEAA, miRWalk GO mature

microRNAs (14):
- mmu-let-7b-5p
- mmu-let-7e
- mmu-let-7e-5p
- mmu-miR-136-5p
- mmu-miR-146a-5p
- mmu-miR-146b-5p
- mmu-miR-149-5p
- mmu-miR-15a-5p
- mmu-miR-181a-5p
- mmu-miR-223-3p
- mmu-miR-340-5p
- mmu-miR-34b-5p
- mmu-miR-425-5p
- mmu-miR-7b-5p
